Set: crowding
Species: Homo sapiens
Database: Harmonizome dataset GeneRIF Biological Term Annotations
Set type: biological term
Association: gene-biological term associations from literature-supported statements describing functions of genes
Measurement: association by literature curation

Genes (13):
- TRPM7 (transient receptor potential cation channel subfamily M member 7)
- MAPK1 (mitogen-activated protein kinase 1)
- HSPB1 (heat shock protein family B (small) member 1)
- NFKB1 (nuclear factor kappa B subunit 1)
- IRF9 (interferon regulatory factor 9)
- APP (amyloid beta precursor protein)
- SNCA (synuclein alpha)
- EDA (ectodysplasin A)
- TAF1 (TATA-box binding protein associated factor 1)
- EDA2R (ectodysplasin A2 receptor)
- LALBA (lactalbumin alpha)
- FKBP1A (FKBP prolyl isomerase 1A)
- CA2 (carbonic anhydrase 2)
